mitochondrial tRNA pseudouridine synthesis
Drosophila melanogaster, Gene Ontology annotations

The intramolecular conversion of uridine to pseudouridine in a mitochondrial tRNA molecule.

Identifier: GO:0070902
Parent terms: is a tRNA pseudouridine synthesis; is a mitochondrial tRNA modification
Aspect: biological process
Evidence codes: ISS sequence or structural similarity

Genes annotated directly (2):
- CG7849 (uncharacterized protein): involved in, ISS
- Pus1 (Pseudouridine synthase 1): involved in, ISS
